ubiquitin-modified histone reader activity
Macaca mulatta, Gene Ontology annotations

A histone reader that recognizes a histone bearing a ubiquinated lysine residue.

Identifier: GO:0061649
Synonyms: ubiquitin modification-dependent histone binding
Parent terms: is a ubiquitin-modified protein reader activity; is a histone reader activity
Aspect: molecular function
Evidence codes: IBA biological aspect of ancestor; IEA electronic annotation

Genes annotated directly (1):
- UIMC1 (ubiquitin interaction motif containing 1): enables, IBA; IEA

Genes annotated directly: enables, IEA (5):
DNAJC2, JARID2, RNF169, TP53BP1, USP15
